# protoporphyrin IX

Organism: Homo sapiens
Source: DSigDB
Evidence: PubChem bioassay activity

Targets (45):
- PRMT1 (protein arginine methyltransferase 1)
- TRA (T cell receptor alpha locus)
- PSIP1 (PC4 and SRSF1 interacting protein 1)
- RGS4 (regulator of G protein signaling 4): Potency 9.4662 uM
- POLB (DNA polymerase beta): Potency 1.4125 uM
- MBD2 (methyl-CpG binding domain protein 2)
- DNMT1 (DNA methyltransferase 1)
- DRD3 (dopamine receptor D3)
- RNASEH1 (ribonuclease H1)
- PAFAH1B3 (platelet activating factor acetylhydrolase 1b catalytic subunit 3)
- GNAI1 (G protein subunit alpha i1)
- PLK1 (polo like kinase 1): Potency 13.3714 uM
- PAFAH2 (platelet activating factor acetylhydrolase 2)
- WRN (WRN RecQ like helicase): Potency 11.2202 uM
- VDR (vitamin D receptor): Potency 31.6228 uM
- PPP1CA (protein phosphatase 1 catalytic subunit alpha)
- TNNT2 (troponin T2, cardiac type)
- PLA2G7 (phospholipase A2 group VII)
- ATG4B (autophagy related 4B cysteine peptidase)
- TNNI3 (troponin I3, cardiac type)
- ADRB2 (adrenoceptor beta 2)
- POLH (DNA polymerase eta): Potency 0.7943 uM; Potency 1.9953 uM; Potency 2.6855 uM
- YWHAG (tyrosine 3-monooxygenase/tryptophan 5-monooxygenase activation protein gamma)
- FEN1 (flap structure-specific endonuclease 1): Potency 25.1189 uM; Potency 33.8078 uM; Potency 50.1187 uM
- SUMO1 (small ubiquitin like modifier 1): IC50_Mean 1.81 uM
- CYP1A2 (cytochrome P450 family 1 subfamily A member 2)
- CASP6 (caspase 6)
- LARGE1 (LARGE xylosyl- and glucuronyltransferase 1)
- RGS12 (regulator of G protein signaling 12)
- THRB (thyroid hormone receptor beta): Potency 10.0 uM; Potency 14.1254 uM; Potency 15.8489 uM; Potency 17.7828 uM
- POLK (DNA polymerase kappa): Potency 2.8184 uM; Potency 9.4662 uM; Potency 10.0 uM; Potency 50.1187 uM
- CTDSP1 (CTD small phosphatase 1)
- TNNC1 (troponin C1, slow skeletal and cardiac type)
- UCHL5 (ubiquitin C-terminal hydrolase L5)
- MAPT (microtubule associated protein tau): Potency 7.9433 uM; Potency 11.2202 uM; Potency 15.8489 uM; Potency 25.1189 uM
- UHRF1 (ubiquitin like with PHD and ring finger domains 1)
- ESR1 (estrogen receptor 1)
- MCL1 (MCL1 apoptosis regulator, BCL2 family member)
- USP1 (ubiquitin specific peptidase 1): Potency 50.1187 uM
- MAP4K2 (mitogen-activated protein kinase kinase kinase kinase 2)
- POLI (DNA polymerase iota): Potency 2.9935 uM; Potency 5.0119 uM
- GSTO1 (glutathione S-transferase omega 1)
- HSP90AA1 (heat shock protein 90 alpha family class A member 1)
- PADI4 (peptidyl arginine deiminase 4)
- KMT2A (lysine methyltransferase 2A): Potency 19.9526 uM
